DG(16:0/0:0/22:6n3)
Homo sapiens, Harmonizome dataset HMDB Metabolites of Enzymes

Link: http://www.hmdb.ca/metabolites/HMDB56035
Set type: metabolite
Association: protein-metabolite associations by manual literature curation
Measurement: association by literature curation

Genes (108):
DEF8, PRKCD, AGK, PLCB4, VAV3, PLPP1, SGMS1, PRKCG, ARHGAP45, ROCK1, PLPP3, PLPP2, TRPC6, AWAT1, BRAF, RASGRP1, VAV2, MYO9B, PRKCH, DGKQ, PLCG2, UNC13A, PRKCE, CDC42BPB, CDIPT,
PLCG1, PRKCI, DGKK, RAF1, CHPT1, CDC42BPG, PLCD4, GMIP, MOGAT2, RASGRP2, PNLIPRP2, PNPLA3, PGS1, PNPLA2, ARAF, PRKD2, LIPF, UNC13C, DGKG, CEL, KSR2, PLCB1, PLCH2, PLCZ1, CIT,
PLEKHM3, PLCH1, ARHGEF2, PNLIPRP1, LIPG, PRKD1, SGMS2, DGAT1, PLCD3, CDS2, DGKA, ARHGAP29, TRPC3, DAGLA, PNPLA4, DAGLB, PNLIPRP3, AKAP13, PLCB2, GAL3ST1, KSR1, DGKH, PLCE1, DGAT2L6, PRKCQ,
CDS1, UNC13B, PLCD1, PNLIP, MOGAT3, DGAT2, DGKD, PLCB3, SLC27A1, CDC42BPA, ROCK2, PRKCB, LPL, PITPNM1, PLEKHM1, PRKCA, STAC3, PRKCZ, MOGAT1, DGKB, PCYT1A, DGKI, LIPE, RASSF1, TRPC7,
TNS2, LIPC, AWAT2, DGKE, RAPGEF2, PRKD3, ARHGEF28, RASGRP4
